C7orf33 (Homo sapiens): relations recorded in MSigDB transcription factor motif sets

C7orf33 has its expression controlled by CEBPD; ESR1; ESRRA; FOXD1; FOXF2; FOXJ1; FOXQ1; JUN; LEF1; POU2F1; REPIN1; TAL1; TCF3; TCF4.